Organism: Homo sapiens
Source: Harmonizome dataset TargetScan Predicted Nonconserved microRNA Targets
Set type: microRNA
Association: target gene-microRNA associations predicted using nonconserved miRNA seed sequences
Measurement: association by computational motif search

Genes (312):
PABIR3 GJB7 ALDH1B1 TENT4B EFR3A ZNF260 STRN CCL23 ZNF283 FMNL2 ZNF254 ADGRF3 CSGALNACT2 RSRC1 RRAS2 LHFPL2 HSF2BP HSPA13 NUDT19 UBN1 SNX9 TNFSF13B TTLL7 FGD6 SLC22A14
PEDS1-UBE2V1 PGK2 FNIP1 C4BPA LRRIQ3 MTMR2 ABHD10 ALCAM JADE1 C10orf55 KRTAP6-3 NR4A3 UBE2V1 ZNF468 FGL1 CCDC50 TFB1M SLC30A9 GIMAP4 IBTK MRM2 CCDC191 TMBIM4 FYRD1 MARCHF3
CCDC89 GEMIN2 IL22RA2 TBC1D1 SOCS6 CLEC4E YIPF6 SMU1 GDF9 GBP2 COL13A1 FOXD4L4 IQGAP2 FOXD4L5 TMEM245 ZNF197 OSBPL1A TSLIG3A ATP2B4 TM4SF20 DST CHRM2 SIGLEC5 CFAP44 OGFOD1
ZNF529 HGH1 SLC39A6 B3GALT1 ASPH STAR SETDB2 PAXBP1 PIK3CG SFTPB ZNF200 SAMD13 SENP6 KLRK1 CHRNA7 LAPTM4A KLRC4-KLRK1 STEAP4 SLC5A12 BEX4 EPHB1 SERPINB9 ICE1 RORC KRT71
SLC30A7 PHTF2 NODAL ABCA5 SLC10A7 BRWD3 ZNF816-ZNF321P EYS HAPLN1 SAMD9 KHSRP ZNF493 ACOX3 TNFRSF21 SMNDC1 NNT LOX PKHD1L1 AP1S3 ZNF611 ZC3H6 PPP2R2B NHLRC3 TMEM50A GOLM1
PRH2 SLC35F1 PIKFYVE NIP7 MYLK SETD9 CENPN LZTS1 FAABTP FOXQ1 ATP4B CREG2 VIT GHSR POLR2D CFAP184 ELP1 SLC5A3 SKIC3 WRN NEUROD1 MAP4K5 DPH6 BPTF HNF4A
PID1 DCUN1D2 CHODL PKHD1 ZNF41 GBP4 BICD2 RPE65 CCDC112 HNRNPA2B1 COL4A3 FNBP4 THAP9 CYB5R5 MPZ RCN1 ANGPTL1 NNMT TRIM55 DMRTA1 SLC47A1 ACTR10 PDCD2 ABRA PWWP2A
NAPEPLD ZNF620 CR1 HORMAD2 MAN2A1 SLC10A1 ANKRD45 RAPGEF6 FREM3 IRAK2 ANKRD53 CYB5D1 BRCA2 SERPINA1 MRPL49 RALYL TFEC YOD1 RNF19A ARHGAP6 CMPK1 SLC6A1 HTR7 PRKG1 FOXD1
EBF2 PIGA CD226 GYG1 UBE2QL1 LRCH2 PCGF6 ETV1 TPH2 FADD LRP2 ZNF423 ENPP4 PERP PRUNE1 PTGER3 TAF2 B9D2 WWTR1 SAXO6 RAB3D TAF9B RPGRIP1L PRDX6 RETREG2
ARIH2OS COG5 SHISA3 PGRMC2 EXOC4 SNRK CUTC PPIL6 EEA1 GDPD1 ILDR2 KLF5 ZNF706 DNAH14 CTLA4 DCX HMGCS2 CCN3 AXL SYNJ2 CD96 MOAP1 NRAS TPM3 RPEL1
GK ATXN7 PCDHA12 PCDHA11 PCDHA13 PCDHA10 TEX9 PAX1 MTCP1 CCDC120 NPTX1 PCDHAC2 PCDHAC1 UBXN2B AGMO MINPP1 LBR DCP2 SEC24A FAM91A1 CYP3A5 PTER PCDHA2 MIMS2 PCDHA5
PCDHA7 PCDHA6 UBE2D4 PCDHA3 KICS2 PCDHA1 DNAJC21 IPO5 PCDHA4 RBMXL1 ACTG1 PCDHA8 PCDHA9 SOWAHB PBOV1 SRPK1 RFFL USP51 NOTCH2 OTUD1 MUC15 SERAC1 TMEM140 TRMT6 EHD3
TRIM58 LMCD1 ANHX DGKE HAPSTR1 CREB1 LINC02872 FAM216B RPS27L SH3PXD2B PDP1 RNMT

Set: hsa-miR-2964a-3p
Link: http://www.targetscan.org/cgi-bin/targetscan/vert_70/targetscan.cgi?mirg=hsa-miR-2964a-3p
